# immunodeficiency 129

Organism: Xenopus laevis
Source: Alliance of Genome Resources disease annotations
Evidence codes: IEA electronic annotation

A T cell deficiency that is characterized by recurrent bacterial, viral, and fungal infections beginning in the first or second decades of life and that has material basis in homozygous mutation in the RHOH gene on chromosome 4p14.

Associated genes (2):
- rhoh.L (ras homolog family member H L homeolog): implicated via orthology, IEA based on RHOH (Hsa)
- rhoh.S (ras homolog family member H S homeolog): implicated via orthology, IEA based on RHOH (Hsa)

Identifier: DOID:0061094
Synonyms: epidermodysplasia verruciformis 4; epidermodysplasia verruciformis, susceptibility to, 4; EV4; IMD129
Parent terms: is a T cell deficiency; is a epidermodysplasia verruciformis
